# TTC38

Organism: Homo sapiens
Source: miEAA, miRTarBase mature

microRNAs (27):
hsa-miR-129-5p hsa-miR-143-3p hsa-miR-204-5p hsa-miR-211-5p hsa-miR-3149 hsa-miR-3199 hsa-miR-365a-5p hsa-miR-365b-5p hsa-miR-4438 hsa-miR-4446-5p hsa-miR-4708-5p hsa-miR-4735-5p hsa-miR-4755-5p hsa-miR-4770 hsa-miR-4775 hsa-miR-4780 hsa-miR-5003-3p hsa-miR-5006-3p hsa-miR-590-3p hsa-miR-6088 hsa-miR-623 hsa-miR-6780b-3p hsa-miR-6789-3p hsa-miR-6872-3p hsa-miR-7151-3p
hsa-miR-8052 hsa-miR-99a-5p
